Organism: Homo sapiens
Source: CellMarker 2.0
Tissue: Malignant pleural effusion
Condition: normal

Marker genes (3):
- IGHD (immunoglobulin heavy constant delta): experiment (PMID 34795282)
- IL4R (interleukin 4 receptor): experiment (PMID 34795282)
- TCL1A (TCL1 family AKT coactivator A): experiment (PMID 34795282)

Cell type: Naive B cell, Malignant pleural effusion
Cell Ontology: CL:0000788
Papers: Single-cell analysis of diverse immune phenotypes in malignant pleural effusion. Nature communications 2021 (PMID 34795282)
